# double-stranded DNA exodeoxyribonuclease activity

Organism: Rattus norvegicus
Source: Gene Ontology annotations
Aspect: molecular function
Evidence codes: ISO sequence orthology

Catalysis of the sequential cleavage of mononucleotides from a free 5' or 3' terminus of a double-stranded DNA molecule.

Genes annotated directly (1):
- Apex1 (apurinic/apyrimidinic endodeoxyribonuclease 1): enables, ISO

Further genes annotated to more specific terms (9):
Apex2, Apex2l1, ENSRNOG00000063582, ENSRNOG00000063954, ENSRNOG00000064887, Exo1, Rad9a, Trex1, Trex2

Identifier: GO:0008309
Parent terms: is a DNA exonuclease activity, producing 5'-phosphomonoesters
Child terms with annotated genes: double-stranded DNA 3'-5' DNA exonuclease activity (9); double-stranded DNA 5'-3' DNA exonuclease activity (1)
